Organism: Mus musculus
Source: TransmiR v3, literature

Repressed microRNAs (1):
- mmu-mir-135a-1: granulosa cells, ChIP, Luciferase reporter assay; PMID 34440873

Transcription factor: Esr2 (estrogen receptor 2 (beta))
